# arteriolar

Organism: Homo sapiens
Source: Harmonizome dataset GeneRIF Biological Term Annotations
Set type: biological term
Association: gene-biological term associations from literature-supported statements describing functions of genes
Measurement: association by literature curation

Genes (16):
TRPV1, HGF, MEF2C, MS4A1, ADD1, EPO, ARID1B, APOE, ACE, DLL4, MIR30A, GNB3, C4B, ADRB2, ELN, GCDH
